# virus receptor activity (GO:0001618)

Organism: Homo sapiens
Source: miEAA, GO Annotations indirect mature

microRNAs (387):
hsa-miR-1304-5p, hsa-miR-6516-3p, hsa-miR-892c-5p, hsa-miR-4672, hsa-miR-3662, hsa-miR-5089-5p, hsa-miR-548c-3p, hsa-miR-3121-3p, hsa-miR-6823-3p, hsa-miR-30e-5p, hsa-miR-338-5p, hsa-miR-615-3p, hsa-miR-124-3p, hsa-miR-548f-5p, hsa-miR-6506-5p, hsa-miR-142-3p, hsa-miR-4701-5p, hsa-miR-375-3p, hsa-miR-6125, hsa-miR-1265, hsa-miR-490-3p, hsa-miR-6848-5p, hsa-miR-6504-3p, hsa-miR-302d-5p, hsa-miR-1468-3p,
hsa-miR-6858-5p, hsa-miR-101-3p, hsa-miR-148b-3p, hsa-miR-10a-5p, hsa-miR-3192-5p, hsa-miR-3663-5p, hsa-miR-1288-5p, hsa-miR-3909, hsa-miR-3934-5p, hsa-miR-26a-1-3p, hsa-miR-5187-5p, hsa-miR-4723-3p, hsa-miR-4695-5p, hsa-miR-6808-5p, hsa-miR-6131, hsa-miR-377-5p, hsa-miR-1297, hsa-miR-320a-3p, hsa-miR-665, hsa-miR-130b-5p, hsa-miR-132-3p, hsa-miR-1238-3p, hsa-miR-30d-5p, hsa-miR-877-3p, hsa-miR-6884-5p,
hsa-miR-6746-5p, hsa-miR-6731-3p, hsa-miR-7847-3p, hsa-miR-450a-1-3p, hsa-miR-6893-5p, hsa-miR-4778-5p, hsa-miR-7851-3p, hsa-miR-3928-3p, hsa-miR-619-5p, hsa-miR-3188, hsa-miR-34a-5p, hsa-miR-5003-5p, hsa-miR-4668-5p, hsa-miR-658, hsa-miR-129-5p, hsa-miR-1470, hsa-miR-3688-3p, hsa-miR-30b-3p, hsa-miR-4753-3p, hsa-miR-6853-3p, hsa-miR-2467-3p, hsa-miR-7160-5p, hsa-miR-6732-5p, hsa-miR-642a-5p, hsa-miR-548u,
hsa-miR-7110-3p, hsa-miR-1910-3p, hsa-miR-6126, hsa-miR-532-3p, hsa-miR-6732-3p, hsa-miR-3163, hsa-miR-29a-3p, hsa-miR-17-5p, hsa-miR-1252-3p, hsa-miR-1260b, hsa-miR-1304-3p, hsa-miR-19b-3p, hsa-miR-3150b-3p, hsa-miR-3614-5p, hsa-miR-302f, hsa-miR-7109-3p, hsa-miR-548aj-5p, hsa-miR-7112-5p, hsa-miR-515-5p, hsa-miR-6809-3p, hsa-miR-5697, hsa-miR-3122, hsa-miR-593-3p, hsa-miR-3975, hsa-miR-556-5p,
hsa-miR-6851-5p, hsa-miR-4789-5p, hsa-miR-526b-5p, hsa-miR-6878-3p, hsa-miR-485-5p, hsa-miR-1296-5p, hsa-miR-4722-5p, hsa-miR-6807-5p, hsa-miR-627-3p, hsa-miR-451b, hsa-miR-6728-5p, hsa-miR-4793-3p, hsa-miR-532-5p, hsa-miR-136-5p, hsa-miR-6846-5p, hsa-miR-4799-5p, hsa-miR-6852-3p, hsa-miR-6867-5p, hsa-miR-3144-3p, hsa-miR-4435, hsa-miR-6872-3p, hsa-miR-26a-2-3p, hsa-miR-6124, hsa-miR-6878-5p, hsa-miR-26b-5p,
hsa-miR-19a-3p, hsa-miR-548g-5p, hsa-miR-875-5p, hsa-miR-6819-3p, hsa-miR-3609, hsa-miR-548aw, hsa-miR-3152-3p, hsa-miR-5701, hsa-miR-149-3p, hsa-miR-550b-2-5p, hsa-miR-6883-5p, hsa-miR-6765-5p, hsa-miR-1229-3p, hsa-miR-548t-5p, hsa-miR-15a-3p, hsa-miR-6779-5p, hsa-miR-4776-3p, hsa-miR-3190-3p, hsa-let-7a-5p, hsa-miR-3612, hsa-miR-518f-3p, hsa-miR-5011-5p, hsa-miR-4636, hsa-miR-574-5p, hsa-miR-519e-5p,
hsa-miR-6871-3p, hsa-miR-4326, hsa-miR-6086, hsa-miR-518c-3p, hsa-miR-4732-3p, hsa-miR-6895-3p, hsa-miR-4684-5p, hsa-miR-1233-3p, hsa-miR-29b-3p, hsa-miR-7158-3p, hsa-miR-3670, hsa-miR-664a-3p, hsa-miR-3937, hsa-miR-4635, hsa-miR-6888-5p, hsa-miR-4784, hsa-miR-4716-5p, hsa-miR-3915, hsa-miR-1277-5p, hsa-miR-8055, hsa-miR-4649-3p, hsa-miR-10b-3p, hsa-miR-197-3p, hsa-miR-548m, hsa-miR-484,
hsa-miR-588, hsa-miR-4786-5p, hsa-miR-155-5p, hsa-miR-4433a-3p, hsa-miR-640, hsa-miR-4537, hsa-miR-4645-3p, hsa-miR-1276, hsa-miR-6502-3p, hsa-miR-4493, hsa-miR-200c-3p, hsa-miR-548s, hsa-miR-337-3p, hsa-miR-5100, hsa-miR-6501-3p, hsa-miR-4740-3p, hsa-miR-6756-3p, hsa-miR-766-3p, hsa-miR-518d-3p, hsa-miR-4517, hsa-miR-1237-3p, hsa-miR-149-5p, hsa-miR-4717-5p, hsa-miR-656-3p, hsa-miR-548ah-5p,
hsa-miR-340-5p, hsa-miR-4667-3p, hsa-miR-583, hsa-miR-125a-3p, hsa-miR-1298-5p, hsa-miR-596, hsa-miR-5702, hsa-miR-542-3p, hsa-miR-7161-5p, hsa-let-7b-5p, hsa-miR-1248, hsa-miR-5699-3p, hsa-miR-4762-5p, hsa-miR-887-5p, hsa-miR-6805-5p, hsa-miR-4696, hsa-miR-6821-3p, hsa-miR-203b-3p, hsa-miR-5590-3p, hsa-miR-26a-5p, hsa-miR-3689a-3p, hsa-miR-6840-3p, hsa-miR-552-3p, hsa-miR-4257, hsa-miR-6877-3p,
hsa-miR-5189-3p, hsa-miR-3689c, hsa-miR-339-5p, hsa-miR-4698, hsa-miR-1224-5p, hsa-miR-518b, hsa-miR-4278, hsa-miR-578, hsa-miR-25-5p, hsa-miR-670-3p, hsa-miR-4646-5p, hsa-miR-125a-5p, hsa-miR-4752, hsa-miR-6881-3p, hsa-miR-1227-3p, hsa-miR-508-5p, hsa-miR-4781-3p, hsa-miR-4757-5p, hsa-miR-3065-3p, hsa-miR-7111-3p, hsa-miR-764, hsa-miR-650, hsa-miR-4484, hsa-miR-6500-3p, hsa-miR-141-5p,
hsa-miR-3123, hsa-miR-8070, hsa-miR-3942-3p, hsa-miR-582-5p, hsa-miR-3183, hsa-miR-1252-5p, hsa-miR-7-5p, hsa-miR-3197, hsa-miR-3164, hsa-miR-3913-5p, hsa-miR-6818-3p, hsa-miR-33a-3p, hsa-miR-590-5p, hsa-miR-6873-3p, hsa-miR-6780a-3p, hsa-miR-6768-5p, hsa-miR-4465, hsa-miR-548x-5p, hsa-miR-664b-5p, hsa-miR-7703, hsa-miR-1228-3p, hsa-miR-6513-5p, hsa-miR-431-5p, hsa-miR-378a-5p, hsa-miR-18a-3p,
hsa-miR-6499-3p, hsa-miR-190a-3p, hsa-miR-455-3p, hsa-miR-8080, hsa-miR-25-3p, hsa-miR-6794-5p, hsa-miR-4755-3p, hsa-miR-367-5p, hsa-miR-506-5p, hsa-miR-6511a-5p, hsa-miR-30c-2-3p, hsa-miR-3117-5p, hsa-miR-3187-3p, hsa-miR-302b-5p, hsa-miR-423-5p, hsa-miR-6744-3p, hsa-miR-30a-5p, hsa-miR-7977, hsa-miR-6833-5p, hsa-miR-6780a-5p, hsa-miR-6849-3p, hsa-miR-4768-3p, hsa-miR-7855-5p, hsa-miR-4689, hsa-miR-6769b-3p,
hsa-miR-6761-5p, hsa-miR-34b-3p, hsa-miR-222-3p, hsa-miR-581, hsa-miR-4421, hsa-miR-4316, hsa-miR-1285-5p, hsa-miR-6512-3p, hsa-miR-3667-3p, hsa-miR-3692-3p, hsa-miR-495-5p, hsa-miR-6817-3p, hsa-miR-6813-3p, hsa-miR-1295b-3p, hsa-miR-944, hsa-miR-3938, hsa-miR-4699-3p, hsa-miR-142-5p, hsa-miR-204-3p, hsa-miR-2467-5p, hsa-miR-5580-5p, hsa-miR-4680-5p, hsa-miR-99a-5p, hsa-miR-1273h-5p, hsa-miR-6516-5p,
hsa-miR-4314, hsa-miR-6799-5p, hsa-miR-30c-5p, hsa-miR-3148, hsa-miR-5704, hsa-miR-548az-5p, hsa-miR-92b-3p, hsa-miR-6884-3p, hsa-miR-1225-3p, hsa-miR-4286, hsa-miR-30b-5p, hsa-miR-335-5p, hsa-miR-6790-3p, hsa-miR-6820-3p, hsa-miR-4729, hsa-miR-4252, hsa-miR-3689d, hsa-miR-6864-5p, hsa-miR-1827, hsa-miR-1243, hsa-miR-6788-5p, hsa-miR-4716-3p, hsa-miR-122-5p, hsa-miR-1-3p, hsa-miR-192-3p,
hsa-miR-651-3p, hsa-miR-518a-3p, hsa-miR-769-5p, hsa-miR-605-3p, hsa-miR-410-3p, hsa-miR-653-3p, hsa-miR-4489, hsa-miR-7106-5p, hsa-miR-4311, hsa-miR-6720-5p, hsa-miR-219b-3p, hsa-miR-4728-5p, hsa-miR-942-5p, hsa-miR-6134, hsa-miR-1267, hsa-miR-30c-1-3p, hsa-miR-940, hsa-miR-769-3p, hsa-miR-4478, hsa-miR-3929, hsa-miR-518e-3p, hsa-miR-16-5p, hsa-miR-4455, hsa-miR-6785-5p, hsa-miR-628-5p,
hsa-miR-6880-5p, hsa-miR-376c-3p, hsa-miR-3689b-3p, hsa-miR-2114-3p, hsa-miR-4760-3p, hsa-miR-186-5p, hsa-miR-34c-5p, hsa-miR-10b-5p, hsa-miR-3127-3p, hsa-miR-3200-3p, hsa-miR-4683, hsa-miR-3667-5p
